Cell type: Abnormal myeloid cell, Peripheral blood, Acute Myeloid Leukemia
Species: Homo sapiens
Database: CellMarker 2.0
Papers: Multidimensional study of the heterogeneity of leukemia cells in t(8;21) acute myelogenous leukemia identifies the subtype with poor outcome. Proceedings of the National Academy of Sciences of the United States of America 2020 (PMID 32747558)
Tissue: Peripheral blood
Condition: Acute Myeloid Leukemia

Marker genes (4):
- AZU1 (azurocidin 1): experiment (PMID 32747558)
- CST7 (cystatin F): experiment (PMID 32747558)
- ELANE (elastase, neutrophil expressed): experiment (PMID 32747558)
- PRTN3 (proteinase 3): experiment (PMID 32747558)
